Organism: Caenorhabditis elegans
Source: WormBase anatomy annotations

Genes expressed here (4):
- set-17 (Histone-lysine N-methyltransferase set-17): WBPaper00054298
- vbh-1 (RNA helicase): WBPaper00031012
- ife-1 (Eukaryotic translation initiation factor 4E-1;eIF-4F 25 kDa subunit): WBPaper00059332
- spe-15 (Myosin VI cargo binding domain-containing protein;Myosin motor domain-containing protein): WBPaper00056589

Structure: primary spermatocyte
A diploid immature germ cell which forms in the gonad when a spermatogonial stem cell buds off from the rachis to form a single cell that quickly enters metaphase I and divides to form secondary spermatocytes attached to a residual body.
Identifier: WBbt:0008591
Parent terms: is a spermatocyte
